Organism: Macaca mulatta
Source: Gene Ontology annotations
Aspect: biological process
Evidence codes: IEA electronic annotation

Genes annotated directly: involved in, IEA (7):
KRT1, TGM1, CASP14, KRT2, CERS3, PI3, KRT10

GO term: cornification
A type of programmed cell death that occurs in the epidermis, morphologically and biochemically distinct from apoptosis. It leads to the formation of corneocytes, i.e. dead keratinocytes containing an amalgam of specific proteins (e.g., keratin, loricrin, SPR and involucrin) and lipids (e.g., fatty acids and ceramides), which are necessary for the function of the cornified skin layer (mechanical resistance, elasticity, water repellence and structural stability).
Identifier: GO:0070268
Parent terms: is a programmed cell death; part of keratinization
